THAP7 (THAP domain containing 7)
Homo sapiens, DoRothEA, low-confidence levels D and E

Confidence scale: A (highest, curated) to E (lowest, predicted from motifs or co-expression)

Confidence E, positive mode of regulation (772):
AAMP, ABHD12, ABHD14A, ABHD8, ABT1, ACADS, ACBD4, ACBD6, ACD, ACTR1B, ACTR5, ADAM11, ADRM1, AGPAT2, AIP, AKT1S1, ALDH16A1, ALKBH2, ALKBH3, ALKBH4, ALKBH7, ANAPC11, ANAPC2, ANKRD16, ANKRD54,
ANTKMT, AP4M1, AP5Z1, APBA3, APOM, APRT, ARAF, ARF5, ARFGAP2, ARFRP1, ARIH2OS, ARL16, ARL2, ASB13, ASMTL, ASPSCR1, ATG4D, ATP5F1D, ATRAID, AURKAIP1, B3GALT6, B3GAT3, B4GALT7, B9D1, BABAM1,
BAD, BAP1, BBLN, BBS5, BCL2L12, BCL7C, BEND5, BET1L, BHLHE40, BLOC1S4, BOLA1, BORCS6, BORCS8, BRAT1, BRF1, BRMS1, BTBD6, C11orf68, C12orf43, C12orf57, C15orf61, C16orf86, C18orf21, C19orf25, C19orf47,
C19orf48P, C19orf53, C1orf122, C1orf159, C1orf35, C1QTNF4, C2orf81, C6orf136, C8orf33, CACTIN, CBY1, CCAR2, CCDC106, CCDC12, CCDC124, CCDC157, CCNQ, CCR10, CD2BP2, CDC34, CDIPT, CDK4, CDK9, CDKN2A, CDPF1,
CENPB, CENPV, CFAP410, CHCHD5, CHLSN, CHMP1A, CHMP6, CHST14, CIAO3, CIRBP, CISD3, CITED4, CIZ1, CLPP, CLTB, CNP, CNPY2, COMMD4, COMMD5, COMMD7, COQ10A, COQ4, COX4I1, CPSF4, CPTP,
CRYL1, CSNK1G2, CSNK2B, CTBP1, CTDP1, CTDSP1, CTSF, CTU2, CUEDC2, CUTA, CXXC1, CYB5R1, CYC1, CYP51A1, DCAF15, DCTN3, DCXR, DDX19B, DDX49, DDX51, DEAF1, DECR2, DEDD2, DGCR6L, DGUOK,
DHRS12, DHX30, DIPK1B, DNAJB12, DNAJC17, DNAJC30, DNAJC4, DNTTIP1, DPM3, DPP7, DRG2, DUS1L, DUS3L, DVL1, DVL2, DXO, DYRK4, E4F1, EBF4, ECH1, ECI1, ECSIT, EDF1, EEFSEC, EID2B,
EIF1B, EIF3F, EIF3G, EIF3K, EIF4EBP3, ELAC2, ELOF1, ELP5, EMC4, EMC9, EMD, ENDOG, ENDOV, ENKD1, EPN1, ERI3, ESS2, ETFB, EXOSC4, EXOSC5, FAAP100, FAAP20, FAM174C, FAM234A, FAM3A,
FAM53A, FASTK, FAU, FBRS, FBRSL1, FBXL12, FBXL15, FBXL9P, FBXO44, FBXW4, FBXW5, FCSK, FIS1, FKBP8, FKRP, FLYWCH1, FLYWCH2, FNDC3B, FUOM, FZR1, GADD45GIP1, GEMIN7, GFER, GHDC, GIPC1,
GIT1, GNPTG, GPAA1, GPANK1, GPS1, GPX4, GRINA, GRK6, GTF2F1, GTF2IRD2B, GTF3C5, GTPBP6, H2AJ, HAX1, HDHD3, HINT2, HIRA, HMG20B, HSD17B14, HSF1, HSPBP1, HYAL1, IDH3B, IDH3G, IDUA,
IFT52, IGFALS, IKBKG, IL17RC, IMP3, IMP4, INCA1, INO80B, INPP5E, INTS15, IRF2BP1, ISCU, ISY1, ITPA, JMJD4, JMJD8, KAT8, KDELR1, KIAA2013, KLHL22, KRABD3, KRTCAP2, KXD1, L3MBTL2, LAGE3,
LAMTOR1, LAMTOR4, LENG1, LMF1, LMF2, LRP3, LRRC14, LRRC47, LSM4, LYRM9, MAF1, MAGEF1, MAGIX, MANBAL, MAP1LC3A, MAP2K2, MAP3K11, MARCHF9, MBD3, MCAT, MCRIP1, MCRS1, MCU, MED22, MED27,
MED29, METTL23, METTL25B, METTL26, MICOS13, MIF4GD, MLLT1, MLST8, MMP24OS, MOGS, MOSPD3, MPG, MPLKIP, MPV17L2, MRPL10, MRPL11, MRPL12, MRPL2, MRPL20, MRPL21, MRPL22, MRPL34, MRPL36, MRPL4, MRPL43,
MRPL49, MRPL54, MRPL55, MRPL57, MRPL9, MRPS12, MRPS17, MRPS2, MRPS21, MRPS26, MRPS34, MTA1, MTPN, MTX1, MUTYH, MVB12A, MYG1, MZT2A, MZT2B, NAA60, NABP2, NAGLU, NAT14, NBEAL1, NCAPH2,
NCBP2AS2, NCKIPSD, NDUFA11, NDUFA13, NDUFA2, NDUFA7, NDUFAF3, NDUFB10, NDUFB11, NDUFB7, NDUFS3, NDUFS8, NELFA, NELFE, NENF, NFKBIL1, NIT2, NME3, NMRAL1, NOC4L, NOP53, NOSIP, NOXA1, NPIPA3, NPRL2,
NPRL3, NR1H2, NSMCE4A, NSUN5, NT5C, NT5C3B, NT5M, NUBP2, NUDC, NUDCD2, NUDCD3, NUDT16L1, NUDT22, OBSL1, OCEL1, OGFOD3, OTUB1, OXA1L, OXLD1, P4HTM, PARL, PCBP4, PCIF1, PCNX3, PDCD6,
PEF1, PELI3, PEMT, PET117, PEX10, PEX11G, PEX14, PEX16, PEX39, PFDN5, PGAP3, PGLS, PHB2, PHETA2, PHF1, PHLDB3, PIERCE1, PIGBOS1, PIGH, PIGQ, PIH1D1, PIN1, PLD3, PLEKHJ1, PMF1,
PMM1, PMPCA, POLDIP2, POLR2C, POLR2G, POLR2I, POLR2J, POLR3H, POLRMT, POP7, PORCN, POU6F1, PPFIA3, PPIE, PPP1R12C, PPP1R35, PPP2R1A, PPP6R2, PQBP1, PRCC, PRKRIP1, PRPF31, PRPF6, PRR14, PRR22,
PRRT3, PSD, PSENEN, PSMB1, PSMB4, PSMC5, PSMG3, PTCD1, PTDSS2, PTGES2, PTOV1, PTPMT1, PUF60, PUSL1, PYCR3, PYM1, R3HCC1, RAB10, RAB11B, RAB34, RAB40C, RABAC1, RABGGTA, RABL6, RANBP1,
RANBP3, RANGRF, RBIS, RBM42, REPIN1, REX1BD, RFNG, RFXANK, RHBDD2, RHBDD3, RHOT2, RMND5B, RNASE4, RNASEH2C, RNF113A, RNF126, RNF181, RNF187, RNF216, RNF220, RNF25, RNH1, RNPS1, RPL10, RPL10A,
RPL13, RPL13A, RPL18, RPL18A, RPL19, RPL21, RPL24, RPL27A, RPL29, RPL34, RPL35, RPL36, RPL38, RPLP2, RPP21, RPP38, RPS11, RPS14, RPS15, RPS15A, RPS16, RPS19BP1, RPS20, RPS21, RPS27,
RPS27A, RPS28, RPS5, RPS6KB2, RPS9, RPUSD1, RPUSD2, RRP36, RTL8A, RXRB, SAP30BP, SART1, SAT2, SCAF1, SCAND1, SCARF2, SCNM1, SCYL1, SDF4, SDHAF1, SDHAF2, SELENOH, SEPTIN1, SERGEF, SETD1A,
SETD1B, SF1, SF3A2, SF3B5, SGF29, SGTA, SHARPIN, SIGMAR1, SIRT3, SIRT6, SIVA1, SIX5, SKOR1, SLC10A3, SLC16A11, SLC25A10, SLC25A26, SLC25A38, SLC25A6, SLC2A8, SLC35H1, SLC39A13, SLC39A3, SLC45A1, SLC66A1,
SLX9, SMDT1, SMIM19, SMIM26, SMIM7, SNAP47, SNAPC2, SNAPC4, SNAPC5, SNHG32, SNRPB, SNRPC, SNX17, SORBS3, SOX15, SPCS1, SPG7, SPHK2, SPPL2B, SPSB2, SPSB3, SRSF8, SSH3, SSNA1, SSU72,
STARD10, STK11, STK16, STUB1, STX5, SUMO3, SUPT4H1, SURF1, SURF2, SURF6, SUV39H1, SWSAP1, SYCE1L, TAB1, TADA3, TAF6L, TBC1D25, TBCC, TBL3, TCEA2, TCF25, TEDC1, TELO2, TEX264, TFEB,
THAP11, THAP3, THAP4, THOP1, THYN1, TIGD5, TIMM13, TIMM17B, TIMM29, TIMM44, TIMM9, TJAP1, TMED4, TMEM115, TMEM129, TMEM134, TMEM150A, TMEM161A, TMEM175, TMEM179B, TMEM198, TMEM203, TMEM208, TMEM219, TMEM222,
TMEM223, TMEM259, TMEM86B, TMEM9, TMUB2, TNFSF12, TOE1, TOR3A, TPGS1, TRABD, TRAPPC12, TRAPPC2L, TRAPPC6A, TREX2, TRIM28, TRIM39, TRIOBP, TRIP6, TRIR, TRMT112, TRMT2A, TRMT61A, TRPT1, TSEN34, TSLIG1,
TSLIG3C, TSR3, TSSC4, TUSC1, TUSC2, TUT1, TXN2, TXNRD2, TZMP1, UBA52, UBE2I, UBE2J2, UBOX5, UBXN1, UBXN11, UBXN6, UCK1, UNC50, UNC93B1, UQCC3, URGCP, URM1, UROD, UROS, USF2,
USP20, UXT, VAMP5, VPS28, VPS4A, VPS51, WDR24, WDR25, WDR45, WDR46, WDR74, WRAP53, XAB2, YDJC, YIF1A, YIPF3, YJU2, YJU2B, ZBTB45, ZDHHC1, ZDHHC24, ZDHHC4, ZDHHC8, ZER1, ZFAND2A,
ZFAND2B, ZFPM1, ZFTRAF1, ZNF174, ZNF205, ZNF213, ZNF263, ZNF282, ZNF32, ZNF335, ZNF34, ZNF358, ZNF362, ZNF408, ZNF414, ZNF428, ZNF444, ZNF446, ZNF48, ZNF500, ZNF513, ZNF517, ZNF524, ZNF574, ZNF576,
ZNF579, ZNF580, ZNF584, ZNF593, ZNF628, ZNF653, ZNF687, ZNF688, ZNF689, ZNF747, ZNF764, ZNF768, ZNF771, ZNF775, ZNF777, ZNF784, ZNF837, ZNF853, ZNF865, ZNHIT1, ZNHIT2, ZNRD2
